ELP2 (Saccharomyces cerevisiae): relations recorded in curated interaction databases

ELP2 interacts with ELP3 (IntAct/BioGRID) [PMID 10777588, 11296232, 11390369, 11435442, 11689709, 11805826 and 13 more]; ELP4 (IntAct/BioGRID) [PMID 11390369, 11435442, 11689709, 11805826, 11904415, 15138274 and 5 more]; ELP6 (IntAct/BioGRID) [PMID 11390369, 11435442, 11689709, 11904415, 15138274, 22343726 and 1 more]; KTI12 (IntAct/BioGRID) [PMID 11296232, 11929532, 12139626, 16554755, 23468660, 28872616]; SSA2 (IntAct) [PMID 16429126]; TAF9 (BioGRID) [PMID 12052880].
ELP2 is in a complex with ELP3 (IntAct) [PMID 12676794, 14681455, 15020047, 17320508]; ELP4 (IntAct) [PMID 12676794, 14681455, 15020047, 17320508]; ELP6 (IntAct) [PMID 12676794, 14681455, 15020047, 17320508].